GO term: 5'-(N(7)-methylguanosine 5'-triphospho)-[mRNA] hydrolase activity
Species: Saccharomyces cerevisiae S288C
Database: Gene Ontology annotations
Description: Catalysis of the reaction: a 5'-end (N7-methyl 5'-triphosphoguanosine)-ribonucleoside in mRNA + H2O = a 5'-end phospho-ribonucleoside in mRNA + N7-methyl-GDP + H+.
Identifier: GO:0140933
Synonyms: m(7)GpppN-mRNA hydrolase activity
Parent terms: is a pyrophosphatase activity
Aspect: molecular function
Evidence codes: EXP inferred from experiment; IBA biological aspect of ancestor; IDA direct assay; IEA electronic annotation

Genes annotated directly (1):
- DCP2 (decapping enzyme complex catalytic subunit): enables, EXP PMID:12554866; IEA; IBA

Complexes and other annotated entities (1):
- RNA decapping complex, DCP1-DCP2: enables, IDA PMID:12554866
